cytosol to ERGIC protein transport (GO:0106273)
Homo sapiens, miEAA, GO Annotations indirect mature

microRNAs (102):
- hsa-miR-17-5p
- hsa-miR-449b-3p
- hsa-miR-6859-5p
- hsa-miR-4722-5p
- hsa-miR-7156-3p
- hsa-miR-1301-3p
- hsa-miR-1827
- hsa-miR-140-3p
- hsa-miR-3913-5p
- hsa-miR-6788-5p
- hsa-miR-3170
- hsa-miR-514b-5p
- hsa-miR-604
- hsa-miR-219b-3p
- hsa-miR-4801
- hsa-miR-6757-5p
- hsa-miR-5572
- hsa-miR-4692
- hsa-miR-30b-3p
- hsa-miR-4710
- hsa-miR-4330
- hsa-miR-6780a-5p
- hsa-miR-6737-5p
- hsa-miR-17-3p
- hsa-miR-6855-5p
- hsa-miR-6851-5p
- hsa-miR-887-5p
- hsa-miR-940
- hsa-miR-6513-5p
- hsa-miR-4651
- hsa-miR-7-5p
- hsa-miR-597-3p
- hsa-miR-3689a-3p
- hsa-miR-493-3p
- hsa-miR-6799-5p
- hsa-miR-30c-2-3p
- hsa-miR-6511a-5p
- hsa-miR-3916
- hsa-miR-608
- hsa-miR-4668-5p
- hsa-miR-4649-3p
- hsa-miR-6785-5p
- hsa-miR-665
- hsa-miR-149-3p
- hsa-miR-6500-3p
- hsa-miR-3158-5p
- hsa-miR-7106-5p
- hsa-miR-4664-5p
- hsa-miR-450a-1-3p
- hsa-miR-3689d
- hsa-miR-1184
- hsa-miR-6779-5p
- hsa-miR-3122
- hsa-miR-4764-5p
- hsa-miR-4457
- hsa-miR-6819-5p
- hsa-miR-4514
- hsa-miR-539-3p
- hsa-miR-6762-3p
- hsa-miR-192-5p
- hsa-miR-7160-5p
- hsa-miR-6884-5p
- hsa-miR-485-3p
- hsa-miR-4768-3p
- hsa-miR-6804-5p
- hsa-miR-3064-3p
- hsa-miR-30c-1-3p
- hsa-miR-5047
- hsa-miR-4728-5p
- hsa-miR-5681a
- hsa-miR-7854-3p
- hsa-miR-647
- hsa-miR-485-5p
- hsa-miR-3613-3p
- hsa-miR-4478
- hsa-miR-3929
- hsa-miR-4786-5p
- hsa-miR-1273h-5p
- hsa-miR-1910-3p
- hsa-miR-6893-5p
- hsa-miR-3689b-3p
- hsa-miR-1288-5p
- hsa-miR-302f
- hsa-miR-342-5p
- hsa-miR-92a-1-5p
- hsa-miR-3125
- hsa-miR-513c-5p
- hsa-miR-1205
- hsa-miR-215-5p
- hsa-miR-5571-5p
- hsa-miR-3614-5p
- hsa-miR-6840-3p
- hsa-miR-6747-5p
- hsa-miR-3689c
- hsa-miR-6812-5p
- hsa-miR-4474-3p
- hsa-miR-4433a-3p
- hsa-miR-6883-5p
- hsa-miR-6808-5p
- hsa-miR-30a-5p
- hsa-miR-4731-3p
- hsa-miR-124-3p
